Organism: Homo sapiens
Source: DISEASES (Jensen lab), knowledge channel; confidence from 1 to 5

Genes annotated directly (1):
- ELANE (elastase, neutrophil expressed): confidence 5, MedlinePlus

Term: cyclic hematopoiesis
A rare disease characterized by regular 21-day cyclic fluctuations in the number of blood neutrophils, monocytes, eosinophils, lymphocytes, platelets, and reticulocytes. The recurrent severe neutropenia causes patients to experience periodic symptoms of fever, malaise, mucosal ulcers, and, rarely, life-threatening infections. (OMIM)
Identifier: DOID:5339
Synonyms: cyclic agranulocytosis; cyclical neutropenia; cyclic leucopenia; cyclic neutropenia; periodic neutropenia
Parent terms: is a neutropenia
